res
Homo sapiens, Harmonizome dataset GeneRIF Biological Term Annotations

Set type: biological term
Association: gene-biological term associations from literature-supported statements describing functions of genes
Measurement: association by literature curation

Genes (12):
VEGFA, CREB1, ZIC2, TP73, KRAS, RARG, SOD2, TP53, TNF, PLEKHB2, RETN, ACAT1
